Organism: Homo sapiens
Source: miEAA, NPInter mature

microRNAs (1):
- hsa-miR-106a-3p

microRNA set: RP11-164A7.1
